Cell type: Erythrocytes, Limb
Species: Ambystoma mexicanum
Database: singleCellBase
Papers: Single-cell analysis uncovers convergence of cell identities during axolotl limb regeneration
Tissue: Limb

Markers, PMID 30262634 (1):
Hbb
